GO term: chromosomal DNA methylation maintenance following DNA replication
Species: Rattus norvegicus
Database: Gene Ontology annotations
Description: The process that maintains methylated cytosine in newly synthesized DNA following DNA replication. After the establishment of novel DNA methylation marks, the newly created patterns must be faithfully transmitted by maintenance DNA methyltransferases during cell division.
Identifier: GO:0141119
Synonyms: DNA methylation maintenance following cell division; DNA methylation maintenance following DNA replication; genome methylation maintenance following DNA replication
Parent terms: is a chromatin organization
Aspect: biological process
Evidence codes: ISO sequence orthology; ISS sequence or structural similarity

Genes annotated directly (5):
- Dnmt1 (DNA methyltransferase 1): acts upstream of or within, ISO | involved in, ISS; ISO
- Hells (helicase, lymphoid specific): acts upstream of or within, ISO
- Hltf (helicase-like transcription factor): involved in, ISO
- Mettl3 (methyltransferase 3, N6-adenosine-methyltransferase complex catalytic subunit): acts upstream of or within, ISO
- Uhrf1 (ubiquitin-like with PHD and ring finger domains 1): involved in, ISS; ISO
